GO term: ciliary transition zone
Species: Danio rerio
Database: Gene Ontology annotations
Description: A region of the cilium between the basal body and proximal segment that is characterized by Y-shaped assemblages that connect axonemal microtubules to the ciliary membrane. The ciliary transition zone appears to function as a gate that controls ciliary membrane composition and separates the cytosol from the ciliary plasm.
Identifier: GO:0035869
Synonyms: cilial transition zone; cilium transition zone
Parent terms: is a cellular anatomical structure; part of cilium
Child terms with annotated genes: photoreceptor connecting cilium (7); MKS complex (8)
Aspect: cellular component
Evidence codes: IBA biological aspect of ancestor; ISS sequence or structural similarity

Genes annotated directly (1):
- b9d1 (B9 domain containing 1): located in, ISS

Genes annotated directly: is active in, IBA (7):
ccsapa cplane1 cplane2 kifap3b tmem216 ttbk2a ttbk2b

Genes annotated directly: is active in, IBA | located in, ISS (6):
cibar1, tmem237b, tmem231, tmem237a, tmem17, zgc:112294

Further genes annotated to more specific terms (11):
- rp1l1a (rp1 like 1a)
- arl3b (ARF like GTPase 3b)
- toporsa (topoisomerase I binding, arginine/serine-rich a)
- b9d2 (B9 domain containing 2)
- rp1l1b (rp1 like 1b)
- tmem67 (transmembrane protein 67)
- tmem107 (transmembrane protein 107)
- poc5 (POC5 centriolar protein homolog (Chlamydomonas))
- spata7 (spermatogenesis associated 7)
- toporsb (topoisomerase I binding, arginine/serine-rich b)
- mks1 (MKS transition zone complex subunit 1)
